Organism: Homo sapiens
Source: TISSUES (Jensen lab), knowledge channel; confidence from 1 to 5
Aspect: BrendaTissueOBO

Genes annotated directly (1):
- KRT9 (keratin 9): confidence 4, UniProtKB-RC

Term: leg
A limb of an animal used especially for supporting the body and for walking.
Identifier: BTO:0000721
Parent terms: is a forelimb; is a hindlimb
Child terms with annotated genes: foot (1)
